# GO0007269 neurotransmitter secretion

Organism: Mus musculus
Source: miEAA, miRWalk GO mature

microRNAs (16):
- mmu-let-7b-5p
- mmu-miR-136-5p
- mmu-miR-17-5p
- mmu-miR-19b-3p
- mmu-miR-223-3p
- mmu-miR-24-3p
- mmu-miR-297a-5p
- mmu-miR-301b-3p
- mmu-miR-324-3p
- mmu-miR-340-5p
- mmu-miR-34b-5p
- mmu-miR-362-5p
- mmu-miR-425-5p
- mmu-miR-758-3p
- mmu-miR-7b-5p
- mmu-miR-9-5p
